# Piroxicam

Organism: Homo sapiens
Source: Harmonizome dataset CTD Gene-Chemical Interactions
Set type: chemical
Association: gene-chemical associations by manual literature curation
Measurement: association by literature curation

A monocarboxylic acid amide resulting from the formal condensation of the carboxy group of 4-hydroxy-2-methyl-2H-1,2-benzothiazine-3-carboxylic acid 1,1-dioxide with the exocyclic nitrogen of 2-aminopyridine. (Chemical Entities of Biological Interest Ontology, CHEBI_8249)

Genes (23):
SULT1A1, CDKN2A, TNF, EGFR, MYC, TP53, CDKN1B, CDKN1A, PTGS1, SLC22A8, GSTT1, MMP2, CYP19A1, TGFA, SELL, SLC22A6, SLC22A2, MPO, SLC22A11, CYP2C9, SLC22A7, SLC22A9, PTGS2

Link: http://ctdbase.org/detail.go?type=chem&acc=D010894
